Organism: Caenorhabditis elegans
Source: Gene Ontology annotations
Aspect: biological process
Evidence codes: IBA biological aspect of ancestor

Genes annotated directly: involved in, IBA (4):
epg-6, atg-13, atg-9, atg-18

GO term: protein localization to phagophore assembly site
Any process in which a protein is transported to, or maintained at, the phagophore assembly site (PAS).
Identifier: GO:0034497
Synonyms: protein localisation to phagophore assembly site; protein localization to PAS
Parent terms: is a intracellular protein localization; part of autophagosome assembly
